Phenotype: oxidative stress resistance: normal (dioxygen)
Species: Saccharomyces cerevisiae S288C
Database: Saccharomyces Genome Database phenotype annotations
Parent terms: is a oxidative stress resistance: normal

Genes whose perturbation gives this phenotype (1):
- GLR1 (glutathione-disulfide reductase GLR1): misexpression, classical genetics PMID:15641941
